Set: TG(18:3(9Z,12Z,15Z)/20:5(5Z,8Z,11Z,14Z,17Z)/o-18:0)
Species: Homo sapiens
Database: Harmonizome dataset HMDB Metabolites of Enzymes
Link: http://www.hmdb.ca/metabolites/HMDB55336
Set type: metabolite
Association: protein-metabolite associations by manual literature curation
Measurement: association by literature curation

Genes (34):
APOA1, APOA4, APOA5, APOB, APOC3, APOE, CD36, CEL, CES1, CETP, CPT1A, CPT1B, CPT2, DGAT1, DGAT2, LIPA, LIPC, LIPE, LIPF, LIPG, LPL, MGLL, MOGAT1, MOGAT2, MOGAT3,
MTTP, P4HB, PLB1, PNLIP, PNLIPRP1, PNLIPRP2, PNPLA3, PNPLA4, SLC27A1
